Cell type: Cycling T cells, NA
Species: Homo sapiens
Database: singleCellBase
Papers: Intra-and Inter-cellular Rewiring of Human Colon during Uicerative Colitis
Tissue: NA

Markers, PMID 31348891 (44):
- HELLS (helicase, lymphoid specific)
- CD2 (CD2 molecule)
- CKAP2L (cytoskeleton associated protein 2L)
- FBXO5 (F-box protein 5)
- UHRF1 (ubiquitin like with PHD and ring finger domains 1)
- NKG7 (natural killer cell granule protein 7)
- NRM (nurim)
- NDC80 (NDC80 kinetochore complex component)
- CORO1A (coronin 1A)
- ARHGAP11A (Rho GTPase activating protein 11A)
- PKMYT1 (protein kinase, membrane associated tyrosine/threonine 1)
- TRGC1 (T cell receptor gamma constant 1)
- DLGAP5 (DLG associated protein 5)
- CD3D (CD3 delta subunit of T-cell receptor complex)
- CDCA5 (cell division cycle associated 5)
- SKA1 (spindle and kinetochore associated complex subunit 1)
- GZMA (granzyme A)
- ASF1B (anti-silencing function 1B histone chaperone)
- GZMB (granzyme B)
- CENPU (centromere protein U)
- SGO2 (shugoshin 2)
- TRDC (T cell receptor delta constant)
- NUSAP1 (nucleolar and spindle associated protein 1)
- TEDC2 (tubulin epsilon and delta complex 2)
- CE
- TYMS (thymidylate synthetase)
- PCLAF (PCNA clamp associated factor)
- RRM2 (ribonucleotide reductase regulatory subunit M2)
- SKA3 (spindle and kinetochore associated complex subunit 3)
- CDC45 (cell division cycle 45)
- CDC6 (cell division cycle 6)
- CD3E (CD3 epsilon subunit of T-cell receptor complex)
- CDCA2 (cell division cycle associated 2)
- DEPDC1B (DEP domain containing 1B)
- CLSPN (claspin)
- CEP55 (centrosomal protein 55)
- E2F1 (E2F transcription factor 1)
- LCK (LCK proto-oncogene, Src family tyrosine kinase)
- RAD51 (RAD51 recombinase)
- CCL5 (C-C motif chemokine ligand 5)
- TK1 (thymidine kinase 1)
- EVL (Enah/Vasp-like)
- DSCC1 (DNA replication and sister chromatid cohesion 1)
- MTFR2 (mitochondrial fission regulator 2)
